Life stage: 85 min post first-cleavage Ce
Species: Caenorhabditis elegans
Database: WormBase development annotations
Description: The time period encompassing the 85th minute post first cleavage at 20 Centigrade with respect to Sulston's lineage tree.
Identifier: WBls:0000196
Parent terms: is a occurrent; is a C. elegans life stage occurring during blastula embryo; part of blastula embryo Ce

Genes expressed at this stage (1):
- ref-1 (Regulator of fusion ref-1): WBPaper00040986
